Organism: Rattus norvegicus
Source: Rat Genome Database disease ontology annotations
Evidence codes: ISO sequence orthology

Genes annotated directly (3):
- Col1a1 (collagen type I alpha 1 chain): ISO from ClinVar PMID:25741868
- Col1a2 (collagen type I alpha 2 chain): ISO from ClinVar PMID:25741868
- Efemp1 (EGF-like fibulin extracellular matrix protein 1): ISO from ClinVar PMID:28492532

Disease: Cystocele
A HERNIA-like condition in which the weakened pelvic muscles cause the URINARY BLADDER to drop from its normal position. Fallen urinary bladder is more common in females with the bladder dropping into the VAGINA and less common in males with the bladder dropping into the SCROTUM.
Identifier: DOID:9005096
Synonyms: Fallen Urinary Bladder; Urinary Bladder Prolapse
Parent terms: is a bladder disease; is a Pelvic Organ Prolapse
